mmu05222 Small cell lung cancer
Mus musculus, miEAA, miRWalk Pathways mature

microRNAs (57):
- mmu-miR-124-3p
- mmu-miR-758-3p
- mmu-miR-126a-3p
- mmu-miR-103-3p
- mmu-miR-195a-5p
- mmu-miR-297a-5p
- mmu-miR-155-5p
- mmu-miR-34b-5p
- mmu-miR-340-5p
- mmu-miR-29b-3p
- mmu-miR-217-5p
- mmu-miR-497a-5p
- mmu-miR-709
- mmu-miR-19b-3p
- mmu-miR-223-3p
- mmu-miR-205-5p
- mmu-miR-1a-3p
- mmu-let-7c-5p
- mmu-miR-210-3p
- mmu-miR-449a-5p
- mmu-miR-133a-3p
- mmu-miR-7b-5p
- mmu-miR-149-5p
- mmu-miR-15a-5p
- mmu-miR-9-5p
- mmu-miR-122-5p
- mmu-miR-216a-5p
- mmu-miR-503-5p
- mmu-miR-335-5p
- mmu-miR-23a-3p
- mmu-miR-101a-3p
- mmu-miR-16-5p
- mmu-miR-214-3p
- mmu-miR-486a-5p
- mmu-miR-541-5p
- mmu-miR-146a-5p
- mmu-miR-301b-3p
- mmu-miR-20a-5p
- mmu-miR-24-3p
- mmu-miR-324-3p
- mmu-miR-425-5p
- mmu-mir-29a
- mmu-miR-34a-5p
- mmu-let-7b-5p
- mmu-miR-181a-1-3p
- mmu-miR-181a-5p
- mmu-miR-26a-5p
- mmu-miR-18a-5p
- mmu-miR-21a-5p
- mmu-miR-199a-3p
- mmu-miR-17-5p
- mmu-miR-34c-5p
- mmu-miR-451a
- mmu-mir-137
- mmu-miR-362-5p
- mmu-miR-301a-3p
- mmu-miR-30e-5p
